# ribonucleoside-diphosphate reductase complex

Organism: Candida albicans SC5314
Source: Gene Ontology annotations
Aspect: cellular component
Evidence codes: IBA biological aspect of ancestor

An enzyme complex composed of 2-4 or more subunits, which usually contains nonheme iron and requires ATP for catalysis. Catalyzes the formation of 2'-deoxyribonucleoside diphosphate from ribonucleoside diphosphate, using either thioredoxin disulfide or glutaredoxin disulfide as an acceptor.

Genes annotated directly (2):
- RNR1 (ribonucleotide-diphosphate reductase subunit): part of, IBA
- RNR3 (Rnr3p): part of, IBA

Identifier: GO:0005971
Synonyms: ribonucleotide reductase complex; RNR complex
Parent terms: is a oxidoreductase complex; part of cytosol
